Organism: Mus musculus
Source: miEAA, miRBase Cluster precursor

microRNAs (2):
- mmu-let-7b
- mmu-let-7c-2

microRNA set: chr15 85706603 85707403
